# Neutrophil, Skin, Langerhans cell histiocytosis

Organism: Homo sapiens
Source: CellMarker 2.0
Tissue: Skin
Condition: Langerhans cell histiocytosis

Marker genes (2):
- FCGR3B (Fc gamma receptor IIIb): experiment (PMID 34132762)
- VNN2 (vanin 2): experiment (PMID 34132762)

Cell Ontology: CL:0000775
Papers: Transcriptomic landscape of circulating mononuclear phagocytes in Langerhans cell histiocytosis at the single-cell level. Blood 2021 (PMID 34132762)
